Organism: Homo sapiens
Source: MSigDB 2026.2.Hs, Human Phenotype Ontology

Members (203):
ABCA12, ABCA3, ABCB11, ABCB4, ACTA1, ADAMTS2, ADAMTSL2, AIMP1, AK2, ALB, ALDH3A2, ALG12, ALG8, AMOTL1, ANKRD11, ARHGAP31, ARID2, ASCC1, ASNS, ATP8B1, B4GALT1, BCR, BRAF, BRD4, BSND,
CAPNS1, CCDC47, CDON, CLCN7, CLCNKA, CLCNKB, CNTN1, COL11A1, COL1A1, COL1A2, COL3A1, COL5A1, COL5A2, COPB2, COQ4, CRB2, CRIPTO, CRKL, CYP11A1, DBR1, DCLRE1B, DHCR7, DHPS, DISP1, DLK1,
DLL1, DLL4, DMPK, DOCK6, EBF3, EOGT, ESCO2, FBN1, FBXL4, FBXO22, FCSK, FDXR, FEM1B, FGF8, FGFR1, FH, FIG4, FLI1, FLNB, FLVCR2, FOXH1, FZD4, GALK1, GAS1, GATB,
GATC, GBA1, GFM1, GINS3, GLB1, GLI2, GON7, HBB, HDAC8, HOXD13, HRAS, HYLS1, IFT140, IGHMBP2, INTS11, JKAMP, KCNJ1, KIF7, KLHL40, KLHL41, KRAS, LAGE3, LMNA, LMOD3, LRP5,
LSM7, LTBP3, LYN, MAGED2, MAP2K1, MAP2K2, MAPK1, MAU2, MED12, MEG3, MMADHC, MTM1, MUSK, MYH7, MYT1L, NDP, NDUFB11, NDUFB3, NEB, NIPBL, NLRP3, NODAL, NOTCH1, NR1H4, NUP107,
NUP133, OSGEP, PAN2, PAX2, PBX1, PCDH12, PEX1, PEX10, PEX11B, PEX12, PEX13, PEX14, PEX16, PEX19, PEX2, PEX26, PEX3, PEX5, PEX6, PNPO, PPFIA3, PPP2R5C, PTCH1, PTH1R, QRSL1,
RAD21, RALGAPA1, RBPJ, RNU4ATAC, RNU5B-1, RPL10, RPS19, RTL1, SARS2, SATB1, SERPINE1, SF3B4, SFTPB, SFTPC, SHH, SIX3, SKIC2, SLC12A1, SLC13A1, SLC16A2, SLC17A5, SLC26A3, SLC27A4, SMARCAL1, SMC1A,
SMC3, SMPD4, SPINK5, STAT2, STRADA, SUFU, TGIF1, THOC2, TMEM70, TP53RK, TPM3, TPRKB, TRAF7, TRIP4, TSHR, VARS1, WARS2, WDR4, WDR62, WDR73, YARS1, YRDC, YWHAZ, ZFX, ZIC2,
ZMPSTE24, ZNF699, ZNF808

Gene set: HP_PREMATURE_BIRTH
Premature birth. The birth of a baby of less than 37 weeks of gestational age. [https://orcid.org/0000-0002-0736-9199]
Exact source: HP:0001622
